GO term: negative regulation of prostaglandin secretion
Species: Mus musculus
Database: Gene Ontology annotations
Description: Any process that stops, prevents, or reduces the frequency, rate or extent of the regulated release of a prostaglandin from a cell.
Identifier: GO:0032307
Synonyms: down regulation of prostaglandin secretion; down-regulation of prostaglandin secretion; downregulation of prostaglandin secretion
Parent terms: is a negative regulation of icosanoid secretion; is a regulation of prostaglandin secretion; is a negative regulation of secretion by cell
Regulates: negatively regulates prostaglandin secretion
Aspect: biological process
Evidence codes: ISO sequence orthology

Genes annotated directly (2):
- Atp5pf (ATP synthase peripheral stalk subunit F6): involved in, ISO
- Acsl4 (acyl-CoA synthetase long-chain family member 4): involved in, ISO
